coenzyme A diphosphatase activity
Drosophila melanogaster, Gene Ontology annotations

Catalysis of the reaction: an acyl-coenzyme A or its derivatives + H2O = adenosine 3',5'-bisphosphate + an acyl-4'-phosphopantetheine + 2 H+. This reaction can also use coenzyme A as a substrate.

Identifier: GO:0010945
Parent terms: is a pyrophosphatase activity
Aspect: molecular function
Evidence codes: IBA biological aspect of ancestor; IEA electronic annotation; ISS sequence or structural similarity

Genes annotated directly (5):
- CG10194 (uncharacterized protein): enables, IEA; ISS
- CG10195 (uncharacterized protein): enables, ISS
- CG11095 (uncharacterized protein): enables, IEA; ISS; IBA
- CG18094 (uncharacterized protein): enables, ISS
- Fitm (Fat storage inducing transmembrane protein): enables, IEA; ISS
